# FAD-dependent H3K4me/H3K4me3 demethylase activity

Organism: Xenopus tropicalis
Source: Gene Ontology annotations
Aspect: molecular function
Evidence codes: IBA biological aspect of ancestor; IEA electronic annotation

Catalysis of the removal of a methyl group from a di- or a monomethyl-lysine residue at position 4 of the histone H3 protein. This is a flavin adenine dinucleotide (FAD)-dependent amine oxidation reaction.

Genes annotated directly (2):
- kdm1a (lysine (K)-specific demethylase 1A): enables, IEA; IBA
- kdm1b (lysine (K)-specific demethylase 1B): enables, IEA

Identifier: GO:0140682
Synonyms: histone H3-di/monomethyl-lysine-4 FAD-dependent demethylase activity
Parent terms: is a oxidoreductase activity, acting on paired donors, with incorporation or reduction of molecular oxygen; is a histone H3K4 demethylase activity
